Disease: hereditary angioedema 1
Species: Danio rerio
Database: Alliance of Genome Resources disease annotations
Description: A hereditrary angioedema characterized by episodic local subcutaneous edema and submucosal edema involving the upper respiratory and gastrointestinal tracts and that has material basis in heterozygous mutation in the C1 inhibitor gene (C1NH, SERPING1) on chromosome 11q.12.1.
Identifier: DOID:0080939
Synonyms: deficiency of C1 esterase inhibitor; HAE1; hereditary angioedema, autosomal recessive; hereditary angioedema type 1; hereditary angioedema type I; HEREDITARY ANGIOEDEMA WITH C1INH DEFICIENCY
Parent terms: is a autosomal recessive disease; is a C1 inhibitor deficiency; is a hereditary angioedema
Evidence codes: IEA electronic annotation

Associated genes (1):
- serping1 (serpin peptidase inhibitor, clade G (C1 inhibitor), member 1): implicated via orthology, IEA based on SERPING1 (Hsa)
